Organism: Sus scrofa
Source: Gene Ontology annotations
Aspect: molecular function
Evidence codes: IEA electronic annotation

Genes annotated directly (1):
- FADS1 (fatty acid desaturase 1): enables, IEA

GO term: acyl-CoA (8-3)-desaturase activity
Catalysis of the reaction: (8Z,11Z,14Z)-eicosatrienoyl-CoA + 2 Fe(II)-[cytochrome b5] + 2 H+ + O2 = (5Z,8Z,11Z,14Z)-eicosatetraenoyl-CoA + 2 Fe(III)-[cytochrome b5] + 2 H2O. Can also use a substrate with 3 double bonds (a (8Z,11Z,14Z,17Z)-eicosatetraenoyl-CoA) and add a fourth double bond (a (5Z,8Z,11Z,14Z,17Z)-eicosapentaenoyl-CoA).
Identifier: GO:0062076
Synonyms: acyl-CoA D5-desaturase activity; acyl-CoA delta(5)-desaturase activity; acyl-CoA delta5-desaturase activity
Parent terms: is a acyl-CoA desaturase activity
